Organism: Homo sapiens
Source: Harmonizome dataset DGIdb Drug Targets 2026
Set type: drug
Association: protein-drug associations by data aggregation and curation
Measurement: association by data aggregation

Genes (38):
- PANX3 (pannexin 3)
- PANX2 (pannexin 2)
- PANX1 (pannexin 1)
- GJC2 (gap junction protein gamma 2)
- GJB5 (gap junction protein beta 5)
- GJB4 (gap junction protein beta 4)
- GJA10 (gap junction protein alpha 10)
- GJA3 (gap junction protein alpha 3)
- GJA4 (gap junction protein alpha 4)
- GJA5 (gap junction protein alpha 5)
- GJA8 (gap junction protein alpha 8)
- GJA9 (gap junction protein alpha 9)
- GJD4 (gap junction protein delta 4)
- GJD3 (gap junction protein delta 3)
- GJD2 (gap junction protein delta 2)
- GJB2 (gap junction protein beta 2)
- GJB3 (gap junction protein beta 3)
- GJB1 (gap junction protein beta 1)
- GJC3 (gap junction protein gamma 3)
- GJC1 (gap junction protein gamma 1)
- GJB6 (gap junction protein beta 6)
- GJE1 (gap junction protein epsilon 1)
- GJB7 (gap junction protein beta 7)
- KCNT2 (potassium sodium-activated channel subfamily T member 2)
- TRPM5 (transient receptor potential cation channel subfamily M member 5)
- PKD2L1 (polycystin 2 like 1, transient receptor potential cation channel)
- GJA1 (gap junction protein alpha 1)
- TRPM2 (transient receptor potential cation channel subfamily M member 2)
- AKR1C3 (aldo-keto reductase family 1 member C3)
- ANO1 (anoctamin 1)
- TAS2R14 (taste 2 receptor member 14)
- TRPC5 (transient receptor potential cation channel subfamily C member 5)
- PTGER2 (prostaglandin E receptor 2)
- HIF1A (hypoxia inducible factor 1 subunit alpha)
- HPGD (15-hydroxyprostaglandin dehydrogenase)
- AR (androgen receptor)
- CYP1A2 (cytochrome P450 family 1 subfamily A member 2)
- NFE2L2 (NFE2 like bZIP transcription factor 2)

Gene list: FLUFENAMIC ACID
Link: https://dgidb.org/results?searchType=drug&searchTerms=FLUFENAMIC ACID
